# arterial tortuosity syndrome

Organism: Homo sapiens
Source: DISEASES (Jensen lab), knowledge channel; confidence from 1 to 5

A connective tissue disease that is characterized by elongation and generalized tortuosity of the major arteries including the aorta.

Genes annotated directly (1):
- SLC2A10 (solute carrier family 2 member 10): confidence 5, MedlinePlus

Identifier: DOID:0050645
Synonyms: arterial tortuosity; ATS; SLC2A10-RELATED CONDITION
Parent terms: is a syndrome; is a connective tissue disease; is a Vascular Malformations; is a Joint Instability; is a Genetic Skin Diseases
